Kinase: FLT3 (fms related receptor tyrosine kinase 3)
Species: Homo sapiens
Database: KEA3, mentha library
Content: binding partners from mentha

Interacting proteins (15):
PTPN11, SYK, CBL, HSP90AA1, IKBKG, PIK3R1, GRB10, GRB2, FLT3, UBE2L6, SOCS2, SOCS1, SIAH1, PTPRJ, SLA
